# multi-multicellular organism process

Organism: Gallus gallus
Source: Gene Ontology annotations
Aspect: biological process
Evidence codes: IEA electronic annotation

A multicellular organism process which involves another multicellular organism of the same or different species.

Genes annotated directly (1):
- SERPINE2 (serpin family E member 2): involved in, IEA

Further genes annotated to more specific terms (3):
HYAL3, OXTR, SH3PXD2B

Identifier: GO:0044706
Parent terms: is a multicellular organismal process
Child terms with annotated genes: penetration of zona pellucida (1); parturition (1); regulation of brood size (1)
